Gene set: NCIH1869
Species: Homo sapiens
Database: Harmonizome dataset CCLE Cell Line Gene Mutation Profiles
Description: disease: squamous cell carcinoma (lung primary) (Cell Line Ontology, CLO_0008024)
Set type: cell line
Association: gene-cell line associations by mutation of gene in cell line
Measurement: gene mutation by hybrid capture sequencing

Genes (64):
NCAM1, MLLT3, DDR2, KMT2C, ITPR2, GRIA3, TLR4, FLCN, ITGAV, TRPS1, AMHR2, NIPBL, LETM2, CLTCL1, CYFIP1, PTPRC, MAML2, CACNB2, MAP3K1, DST, PIK3C2G, NLRP3, TP53, VEGFC, MET,
NPR1, CEP43, NKX2-1, PDGFRA, FOXO1, GUCY2C, AURKC, DLC1, MAML3, LRP1, PIK3R4, ILK, MAP3K14, EPHA6, MLLT10, AKAP12, SOX11, ARID1A, PPARG, NTRK3, NFIA, SMURF1, EPHA4, SLC14A1, EP300,
ALPK2, STAT5B, TIAM1, PDE4DIP, ADGRG4, CSMD3, MMP1, BCR, TTN, CLTC, NR1H2, HSP90B1, ERBB4, PRKDC
